Organism: Candidozyma auris
Source: Gene Ontology annotations
Aspect: molecular function
Evidence codes: IEA electronic annotation

Genes annotated directly (1):
- CJI97_001705: enables, IEA

GO term: glutamate-cysteine ligase activity
Catalysis of the reaction: L-cysteine + L-glutamate + ATP = L-gamma-glutamyl-L-cysteine + ADP + 2 H+ + phosphate.
Identifier: GO:0004357
Parent terms: is a acid-amino acid ligase activity
